Organism: Schizosaccharomyces pombe
Source: Gene Ontology annotations
Aspect: biological process
Evidence codes: IEA electronic annotation

Genes annotated directly (2):
- urk1 (uridine kinase/uracil phosphoribosyltransferase): involved in, IEA
- yfh7 (uridine kinase): involved in, IEA

GO term: CMP biosynthetic process
The chemical reactions and pathways resulting in the formation of CMP, cytidine monophosphate.
Identifier: GO:0009224
Synonyms: CMP anabolism; CMP biosynthesis; CMP formation; CMP synthesis
Parent terms: is a pyrimidine ribonucleoside monophosphate biosynthetic process; is a pyrimidine ribonucleotide biosynthetic process; is a CMP metabolic process
